Organism: Homo sapiens
Source: miEAA, NPInter mature

microRNAs (10):
- hsa-miR-186-3p
- hsa-miR-192-3p
- hsa-miR-215-5p
- hsa-miR-216a-3p
- hsa-miR-27b-3p
- hsa-miR-3681-3p
- hsa-miR-382-5p
- hsa-miR-409-5p
- hsa-miR-582-3p
- hsa-miR-760

microRNA set: RP11-864G5.3
